Organism: Homo sapiens
Source: GenCC gene-disease validity submissions

Genes (1):
- CD2AP (CD2 associated protein): limited (autosomal recessive, Ambry Genetics); definitive (autosomal recessive, ClinGen) PMID:10514378 PMID:10997929; strong (autosomal dominant, Labcorp Genetics (formerly Invitae)) PMID:10514378 PMID:12764198

Disease: focal segmental glomerulosclerosis 3, susceptibility to
Identifier: MONDO:0011917
